transcription factor TFIIA complex
Aspergillus nidulans FGSC A4, Gene Ontology annotations

A component of the transcription machinery of RNA Polymerase II. In humans, TFIIA is a heterotrimer composed of an alpha (P35), beta (P19) and gamma subunits (P12).

Identifier: GO:0005672
Parent terms: is a RNA polymerase II transcription regulator complex; part of RNA polymerase II, holoenzyme
Aspect: cellular component
Evidence codes: IBA biological aspect of ancestor; IEA electronic annotation

Genes annotated directly (2):
- ANIA_00816 (transcription initiation factor IIA large subunit): part of, IBA; IEA
- toa2: part of, IBA; IEA
